Organism: Aspergillus nidulans FGSC A4
Source: Gene Ontology annotations
Aspect: molecular function
Evidence codes: IEA electronic annotation

Genes annotated directly (3):
- ANIA_04301 (thioredoxin peroxidase DOT5): enables, IEA
- ANIA_03973 (peroxiredoxin): enables, IEA
- ANIA_10223 (peroxiredoxin): enables, IEA

Further genes annotated to more specific terms (36):
- AN5440
- ANIA_00629 (glutathione S-transferase)
- ANIA_00785 (superoxide dismutase sodM)
- ANIA_01131 (putative cytosolic Cu/Zn superoxide dismutase)
- ANIA_02578 (peroxidase family protein)
- ANIA_02846 (protein gpxA)
- ANIA_03298 (putative DSBA family oxidoreductase)
- ANIA_03687 (peroxiredoxin family protein)
- ANIA_03849 (putative 2-hydroxychromene-2-carboxylate isomerase)
- ANIA_04215 (glutaredoxin)
- ANIA_05028 (protein ppoC)
- ANIA_06024 (protein gstB)
- ANIA_06158 (MAPEG family protein)
- ANIA_06320 (protein ppoB)
- ANIA_06457 (peroxidase family protein)
- ANIA_06936 (2-hydroxychromene-2-carboxylate isomerase)
- ANIA_06963 (NAD(P)/FAD-dependent oxidoreductase)
- ANIA_07924 (uncharacterized protein)
- ANIA_08080 (PRX5-like subfamily peroxiredoxin)
- ANIA_08218 (protein trxB)
- ANIA_08395 (peroxidase family protein)
- ANIA_08553 (catalase)
- ANIA_10273 (glutathione S-transferase family protein)
- catA (catalase catA)
- catB
- ccp1
- fgaCat (catalase catC)
- gliT (thioredoxin reductase gliT)
- glr1 (glutathione-disulfide reductase glrA)
- katG
- ppoA
- prxA
- sod2 (superoxide dismutase sodB)
- sodA
- stcC
- trr1 (thioredoxin-disulfide reductase trxR)

GO term: antioxidant activity
Inhibition of the reactions brought about by dioxygen (O2) or peroxides. Usually the antioxidant is effective because it can itself be more easily oxidized than the substance protected. The term is often applied to components that can trap free radicals, thereby breaking the chain reaction that normally leads to extensive biological damage.
Identifier: GO:0016209
Parent terms: is a molecular_function
Child terms with annotated genes: glutathione-disulfide reductase (NADPH) activity (1); peroxidase activity (29); superoxide dismutase activity (4); thioredoxin-disulfide reductase (NADPH) activity (4); glutathione dehydrogenase (ascorbate) activity (1)
